Gene set: dopaminergic neuron differentiation
Species: Homo sapiens
Database: Harmonizome dataset GO Biological Process Annotations 2023
Description: The process in which a neuroblast acquires the specialized structural and functional features of a dopaminergic neuron, a neuron that secretes dopamine. (Gene Ontology, GO_0071542)
Link: http://amigo.geneontology.org/amigo/term/GO_0071542
Set type: biological process
Association: gene-biological process associations from curated gene annotations
Measurement: association by literature curation

Genes (20):
- FOXA2 (forkhead box A2)
- LMX1A (LIM homeobox transcription factor 1 alpha)
- PHOX2B (paired like homeobox 2B)
- PITX3 (paired like homeodomain 3)
- LRP6 (LDL receptor related protein 6)
- MANF (mesencephalic astrocyte derived neurotrophic factor)
- CTNNB1 (catenin beta 1)
- NR4A2 (nuclear receptor subfamily 4 group A member 2)
- EN1 (engrailed homeobox 1)
- CDNF (cerebral dopamine neurotrophic factor)
- WNT9B (Wnt family member 9B)
- FGF8 (fibroblast growth factor 8)
- PHOX2A (paired like homeobox 2A)
- FOXA1 (forkhead box A1)
- VEGFA (vascular endothelial growth factor A)
- OTX2 (orthodenticle homeobox 2)
- WNT2 (Wnt family member 2)
- SHH (sonic hedgehog signaling molecule)
- LMX1B (LIM homeobox transcription factor 1 beta)
- RYK (receptor like tyrosine kinase)
